Organism: Caenorhabditis elegans
Source: Gene Ontology annotations
Aspect: biological process
Evidence codes: IBA biological aspect of ancestor

Genes annotated directly (1):
- ced-9 (Apoptosis regulator ced-9): involved in, IBA

GO term: release of cytochrome c from mitochondria
The process that results in the movement of cytochrome c from the mitochondrial intermembrane space into the cytosol, which is part of the apoptotic signaling pathway and leads to caspase activation.
Identifier: GO:0001836
Parent terms: is a apoptotic mitochondrial changes; part of apoptotic signaling pathway
